# histone H3S10 kinase activity

Organism: Homo sapiens
Source: Gene Ontology annotations
Aspect: molecular function
Evidence codes: IDA direct assay; IEA electronic annotation; IMP mutant phenotype

Catalysis of the reaction: histone H3-serine (position 10) + ATP = histone H3-phosphoserine (position 10) + ADP. This reaction is the addition of a phosphate group to the serine residue at position 10 of histone H3.

Genes annotated directly (3):
- RPS6KA5 (ribosomal protein S6 kinase A5): enables, IMP PMID:12773393; IEA
- RPS6KA4 (ribosomal protein S6 kinase A4): enables, IMP PMID:12773393; IEA
- VRK1 (VRK serine/threonine kinase 1): enables, IDA PMID:22194607

Identifier: GO:0035175
Synonyms: histone kinase activity (H3-S10 specific); histone serine kinase activity (H3-S10 specific); histone-serine kinase activity (H3-S10 specific)
Parent terms: is a protein serine/threonine kinase activity; is a histone H3 kinase activity
